microRNA set: DIP2A
Species: Homo sapiens
Database: miEAA, NPInter mature

microRNAs (22):
hsa-miR-199a-3p hsa-miR-587 hsa-miR-550a-5p hsa-miR-125a-3p hsa-miR-3159 hsa-miR-1976 hsa-miR-502-3p hsa-miR-128-3p hsa-miR-302a-3p hsa-miR-5195-3p hsa-miR-455-3p hsa-miR-541-3p hsa-miR-639 hsa-miR-200b-3p hsa-miR-140-3p hsa-miR-338-3p hsa-miR-126-3p hsa-miR-517c-3p hsa-miR-199b-3p hsa-miR-142-3p hsa-miR-145-3p hsa-miR-634
